microRNA set: Tmem9b
Species: Mus musculus
Database: miEAA, miRTarBase mature

microRNAs (2):
mmu-miR-136-5p, mmu-miR-301b-3p
